Compound: PD129558
Species: Homo sapiens
Database: Probes & Drugs

Targets (8):
- CTSB (cathepsin B): covalent; biochemical pActivity 9.0
- CTSC (cathepsin C): covalent; biochemical pActivity 7.74
- CTSF (cathepsin F): covalent; biochemical pActivity 6.48
- CTSH (cathepsin H): covalent; biochemical pActivity 5.58
- CTSK (cathepsin K): covalent; biochemical pActivity 7.06
- CTSL (cathepsin L): covalent; biochemical pActivity 7.66
- CTSS (cathepsin S): covalent; biochemical pActivity 7.8
- CTSV (cathepsin V): covalent; biochemical pActivity 6.88
